Organism: Homo sapiens
Source: ChIP-Atlas target genes
Method: ChIP-seq peaks within 1 kb of the transcription start site, averaged over public experiments; at most 1,000 genes are listed

Genes ranked by mean peak score (266):
CASC3, STAT6, WASF2, TEX19, CYP4F11, ELOVL2, GPR137, ARHGAP24, YJU2, ZKSCAN2, SOX8, LMF1, NTNG2, BTN3A2, NRSN2, ZNF790, COL6A1, SMAP2, TSHZ2, POLR2J3, GTPBP3, ANO8, OBSL1, INHA, SEMA6D,
CATSPERG, GHR, SPRING1, RNFT2, USP17L5, USP17L30, USP17L29, USP17L28, USP17L27, USP17L26, USP17L25, USP17L24, MAP4, ZNF260, BAG6, CPN2, PAXBP1, SYT14, UBE2QL1, LMO2, DLGAP3, PRRT4, ZNF527, ZNF829, ZNF568,
OCA2, ZNF383, LRFN3, ZNF571, ZNF540, CD300A, ARFGEF2, CCN1, ACTN2, NDUFA2, IK, CTTNBP2, ASGR2, ZNF850, COQ8B, ERRFI1, SKAP2, SCN1B, ZNF233, ARSA, ODAD2, PCSK1N, ATXN7L2, ECE1, SLC6A6,
ADAMTS10, CCDC187, LYPD5, CASP7, TMEM114, SPDYE14, SPDYE10, TXLNB, NTF3, GDF5, FOXK1, RAB7B, CHUK, RASD2, AUNIP, PTCH1, BCL9, GAGE2C, GAGE2B, GAGE2A, KISS1, STX16, GOLIM4, GAGE8, GAGE2E,
GAGE2D, GAGE13, SPACA6, SRFBP1, FGD3, ARHGAP28, CADM4, MICOS13, HSD11B1L, WSCD1, CAMK2N1, ZCCHC24, DICER1, USP49, TMEM98, ZNF345, ADAR, ZNF566, CXCL2, TMCC2, SPSB1, ZNF565, ZNF146, GPR85, RAB5B,
BAIAP2, FABP6, TLE3, SF3A3, MDGA1, VWA7, RABGAP1L, EBF1, ZNF529, ZNF382, IGDCC4, COL6A2, FOXS1, BTN2A2, MYCBP2, C1orf21, TSC22D4, R3HDM2, NECAP1, CHRNA7, FCHSD2, RNF220, ETFRF1, DNAI7, ATN1,
SPEF2, BICC1, PRKAR1A, MYH7B, GSS, CPPED1, NOP16, HIGD2A, EBI3, LRFN2, CCNI, EPHX4, SLC25A53, BTN3A3, PRKG1, MAP3K13, KLHL32, TGM2, CDH24, MNMIP1, ESPNL, TPR, RASA3, ODR4, IQSEC1,
CAMK1, ZSCAN22, ZNF358, IDS, KCNQ4, HEXIM1, ERFL, ERAP1, CSRNP1, RPLP1, PTPRU, MEGF11, ITGB3BP, EFCAB7, BRD7, TMEM248, SLC25A16, MYL6, IRX3, DDX46, KCTD15, ZNF335, NOD2, CAT, TBXA2R,
LCNL1, GBX1, C2CD2, GGT5, VANGL1, FBXW4, TRIM44, ZNF773, HIRIP3, GFRA1, DEDD, BSPH1, XTBD1, BIRC3, PLK5, LCK, DLAT, TNFSF9, SSTR2, PDE4A, PHLDA1, ASXL3, DYNLT2B, MC5R, KCND3,
RNF207, OPN4, NME1-NME2, NME1, LGR6, GCDH, ZNF18, ZMPSTE24, TNFRSF8, UBE2I, DBF4B, CALY, ZNF420, NSD3, PPARD, HAGH, FAHD1, CA11, AJUBA, PLPPR2, MUC1, DDX41, ADGRG1, TSC22D3, SNAP47,
NCBP2L, JMJD4, ASPHD1, TSFM, H2BC26, H2AC25, DPF1, PSMD8, MKS1, SMN2, SMN1, PPP1R11, SDR42E2, THOC3, FEM1B, PRLH

Factor: ZNF473 (zinc finger protein 473)
